Organism: Mus musculus
Source: Gene Ontology annotations
Aspect: molecular function
Evidence codes: IDA direct assay; IEA electronic annotation; ISO sequence orthology; ISS sequence or structural similarity

Genes annotated directly (6):
- Dhx36 (DEAH-box helicase 36): enables, IDA PMID:25611385; ISS; IEA; ISO
- Dhx9 (DExH-box helicase 9): enables, ISS; ISO
- Ddx11 (DEAD/H box helicase 11): enables, ISS; ISO
- Hltf (helicase-like transcription factor): enables, IEA; ISO
- Brip1 (BRCA1 interacting protein C-terminal helicase 1): enables, IEA; ISO
- Pif1 (PIF1 5'-to-3' DNA helicase): enables, IEA

GO term: G-quadruplex unwinding activity
Unwinding G-quadruplex structures in nucleic acids. A G-quadruplex is a specialized structure formed in DNA/RNA when sequences rich in guanine (G) assemble into a unique four-stranded arrangement.
Identifier: GO:0160225
Synonyms: G-quadruplex resolving activity; G4 unwinding activity
Parent terms: is a catalytic activity, acting on a nucleic acid
